# JVM-2

Organism: Homo sapiens
Source: Harmonizome dataset GDSC Cell Line Gene Expression Profiles
Set type: cell line
Association: gene-cell line associations by differential expression of gene across cell lines
Measurement: gene expression by microarray

disease: leukemia, chronic, B cell (Cell Line Ontology, CLO_0007047)

High expression (242):
IGHD, IL12B, CD80, KIF3A, CCL4, IRF2, HYAL4, PPM1A, MYOC, GADD45B, MSL3, DUSP2, IGLV2-14, CLEC2D, ZBTB32, RGS1, TMEM140, SIDT1, DTNB, SLAMF1, CD86, P2RY10, COX17, GBA3, CD226,
CD40, CCL22, EIF2AK3, GPSM3, NFKBIE, MAPKAP1, FGR, CYTIP, TBX21, TLK1, ZBTB1, TNFAIP8, CFLAR, FNBP1, PAK1, TM2D3, GPR15, ZC3H7A, ENTPD1, CCR7, CPEB3, IKZF2, DNAJB14, ANO3, CETP,
USP12, RAD50, HIVEP1, DCPS, IKZF3, HLA-DRB6, FAS, MDFIC, LTA, DENND4A, CYTH1, PNRC1, NFKB2, CPOX, DCUN1D1, TRAF1, CD58, TNFSF9, GMPPB, AQP9, CCDC88C, SERPINB10, EAF2, STK4, RNF4,
TNFRSF17, RNF19A, RAD54B, IGHM, SP100, HLA-E, LAX1, ISCU, RASGRP3, ZNF267, PIM2, APOBEC3G, LY75, LGALS14, BTG1, IGFLR1, EHD4, SLAMF7, NCF2, NFKB1, PTPN22, TNIK, MAP3K8, MBNL1, PARVB,
MFN1, HLA-DQB1, MED28, PPP1R7, PTPN6, GRB2, CLDN14, NUMB, CD48, MTMR4, HERPUD1, CRYZ, ZMAT3, VRK2, EBI3, IFNAR2, LAMP3, PIP4K2A, PAOX, PNOC, HCLS1, EPS15, SEC24A, SP140, RASGRP1,
BLNK, TRAC, SKAP1, HLA-DQA1, SLC7A7, HLA-DRB4, LY9, SIAH2, MOB1A, LYN, TFEB, RUBCN, EDEM1, ACADM, BTN3A1, NCALD, MKNK2, IRF5, TNFSF14, SUB1, IGL, ANKRA2, INPP4A, IRF4, CBX7,
ITGAL, PELI1, IL21R, SMARCAL1, GVINP1, TNF, NOTCH4, BIRC3, PRR13, FBXW7, RAB21, RAB33A, CD27, ITPR1, PRDM1, GATM, BCL2A1, TNIP1, SAMSN1, RAB9A, UNC119, TBC1D22A, FGD2, MBD2, SOCS1,
SEC61B, CACNB4, VASH2, IPCEF1, ZDHHC18, PPP1R16B, USP3, REL, RAB8B, CSF2RB, KCNN3, TTF2, TGM5, NCOA3, BTN2A2, SLC10A2, MTERF4, SERPINB9, IL7, TRAF3IP3, IFI30, PMAIP1, UTS2, ITPR2, RORA,
B3GNT2, STK17B, UBE2J1, ST6GAL1, MNDA, MID1IP1, CMPK1, FEZ1, MACO1, UPB1, DMXL1, KIF2A, BCAS4, EPHB1, GOLGB1, IRAK4, FCMR, EVI2B, STX11, TRA, PIKFYVE, ICAM3, TNFRSF13B, SERP1, RIPK2,
XIST, STAG3, RHOG, PPP1R2, CD70, TNFAIP3, ABCA5, LSM6, DMD, ARID5A, LCP1, MS4A1, IL2RB, CD53, MAP3K5, KDM3A, RPGR

Low expression (382):
MLXIP, PRKCI, HDAC4, CTBP2, NCKAP1, ITSN1, PITX2, PRSS3P2, LRRC15, SRGAP2, SPRED2, PTK2, NEO1, PTGES, DYNC2H1, PODXL, CD24, OLR1, BCAM, IFT22, PTPRH, JARID2, MEX3D, DOP1B, EPHX1,
TMEM132A, BZW2, PMP22, OPRM1, CERS2, FOXO3, FOXF2, KIF25, ACVR1B, SLC20A2, RBFOX2, UNC13B, DUSP6, TSPAN13, SMAD6, MED13L, ZNF442, ADAMTS13, FNBP1L, DUSP14, SH3GL2, KIFC3, ARHGEF17, ODAD2, SNX7,
NFIL3, TACC2, ASB4, ZCCHC14, CUX1, IL11, CDC42EP2, RNF130, ASAP3, GRB10, TNKS, TIMP4, FAM234B, ZNF10, EDA, TRPC1, RASSF8, HIP1R, USP6NL, FCAR, MYOZ3, IMPACT, ANKMY2, WNT2, HSPG2,
KLK15, ASB13, PPP1R13L, PCDH1, BACE1, SYNM, PLXND1, PRUNE2, MYO1B, PPBPP2, SYDE1, FANCC, TLE1, DIRAS3, PRY, TSPAN9, INHA, WASF1, CAMK2D, PDGFC, TPD52L2, PHF14, AKAP12, MAP1LC3C, STXBP1,
HRK, PRX, APLP2, CECR7, SMARCD3, ADAMTSL4, NQO2, PAK4, RASAL2, SCAMP1, PIGC, PRRG1, ACO1, HDAC7, ZHX3, SATB1, AFF2, CA1, FNDC4, COQ2, GPX2, SHANK1, RNF185, MMP15, IFT88,
XPNPEP2, REXO2, STON1, DSTYK, ADH7, BTBD3, KCTD3, TFCP2L1, SIGLEC7, FGG, TSKU, IGFBP5, PRAMEF10, LRAT, PHC2, CEP170B, YAP1, DIP2C, PRKY, MRPL28, CFAP70, MMP27, FZD3, GNAI1, DGCR2,
NR2F6, CYP2C19, DMTN, GTF2I, REEP4, SNAI2, DYNC1LI2, TPM1, ZFYVE9, ARHGEF4, SEMA6C, BGN, ADGRA2, MXI1, FBXL18, MVB12B, ESRP2, NYNRIN, SRSF6, CSPG4, NOS1AP, HCG9, LCT, LRP12, LAMB1,
SHROOM2, GPS1, DIXDC1, GALR3, MICAL2, FST, CELSR2, COL5A3, AGMAT, JAG2, PSG6, LAPTM4B, RAMP1, DNTT, PROM1, IGF1R, MC4R, CTNNBIP1, EIF2B4, NELL2, TSPAN4, SYNJ2, ID1, TREM1, TBC1D9,
ENAH, SURF2, HEBP1, AKR7A3, VCL, GCM1, PVR, RHOBTB3, KCNC2, STK39, TAGLN3, OGDHL, CILP, ASIC1, EGFR, GYG2, H3C12, FRZB, SERTAD3, PPFIA1, PPT2, ZNF204P, ABCA2, GRM6, ADGRB2,
TRIM36, MGMT, CELF3, SDC2, TGFBR2, PSG3, GRB14, SV2C, SH3TC2, CHML, TLE2, SPHK1, RTN2, PSORS1C2, NDRG1, GRIK5, PAGE4, PLD3, NKAIN1, TLR3, RPP40, CACNA1C, SOX11, RNF123, HAL,
LMCD1, GP1BB, GATA6, TMPRSS3, MRTFB, BCAP31, ZNF16, SPTB, CCDC33, BCAR3, MBTPS2, NKX3-1, GMPR, LSP1, LRRC59, TSEN34, KLKB1, PTTG1IP, SORT1, PRTN3, SLC15A1, TJP1, TNNI3, ACVR1, ITGA6,
RFK, MFGE8, HYAL2, MORN1, PLCB4, AIPL1, PTPRR, DCLK1, PTCH1, CCNJL, SEC14L2, HS3ST3A1, UPK1B, CPVL, SH3BP4, TBC1D8, DBNDD1, PACS2, PACSIN3, TRPS1, ZMYND10, KLF3, ACACA, KCTD14, FGF9,
CXCL5, HOXC10, ZNF573, SLC52A2, ARG2, SERPINB6, KLRD1, SERPINF2, UGGT2, DET1, AMELX, PLA2G5, BCL6, TSPAN32, APC2, LYST, KIR2DS1, ZNF212, MAGI2, LGALS7, GSK3A, AANAT, NOTCH3, PIGT, DNMT3B,
BACH2, BAIAP2, BEST1, GNA11, NCLN, GANAB, CPLX2, SLC27A6, IL18RAP, SDCCAG8, DTNA, ADGRL1, LDHAL6B, RAMP2, MMP8, LRP6, DNM1, TGFA, ZEB2, GIT1, ROCK2, CLSTN1, CRMP1, MANSC1, SYP,
FABP2, CYP2W1, ADAMTSL3, CDH6, CHRNA2, LPCAT3, KDM5B, PHLPP1, ADRM1, IPO7, AR, KANK1, ERGIC3, ZNF239, ABCC5, KCNJ1, ART4, PTPRF, IMPA2, FABP4, ATP4B, NDST4, UNC45A, THBS3, LGI2,
TULP3, GABRA5, DOCK4, YTHDF1, DOCK5, MPZL1, NECAB3
